KAZALD1 (Homo sapiens): relations recorded in MSigDB transcription factor motif sets

KAZALD1 has its expression controlled by AHR; ETV4; GABPA; GABPB2; LMO2; MYOD1; MYOG; PITX2; STAT3; TCF3.